Organism: Mus musculus
Source: Gene Ontology annotations
Aspect: biological process
Evidence codes: ISO sequence orthology; ISS sequence or structural similarity

Genes annotated directly (1):
- Senp6 (SUMO/sentrin specific peptidase 6): involved in, ISS; ISO

Further genes annotated to more specific terms (125):
Abraxas2, Atxn3, Bap1, Brcc3, Brcc3dc, Cdc20, Cdk1, Cops2, Cops3, Cops4, Cops5, Cops6, Cops7a, Cops7b, Cops8, Crebbp, Cyld, Desi1, G3bp1, Gps1, Hint1, Josd1, Josd2, Kdf1, Mindy3,
Mindy4, Nlrp4a, Nlrp4b, Nlrp4c, Nlrp4e, Nlrp4f, Otub1, Otub2, Otud1, Otud3, Otud4, Otud5, Otud6a, Otud6b, Otud7a, Otud7b, Otulin, Otulinl, Psmd14, Semp2l1, Semp2l2a, Semp2l2b, Senp1, Senp2, Senp3,
Senp5, Senp7, Senp8, Shmt2, Spata2, Src, Srms, Stambp, Stambpl1, Tnfaip3, Tor1a, Trim14, Uchl1, Uchl3, Uchl4, Uchl5, Usp1, Usp10, Usp11, Usp12, Usp13, Usp14, Usp15, Usp16, Usp17la,
Usp17lb, Usp17lc, Usp17ld, Usp17le, Usp18, Usp19, Usp2, Usp20, Usp21, Usp22, Usp24, Usp25, Usp26, Usp27x, Usp28, Usp29, Usp3, Usp30, Usp31, Usp32, Usp33, Usp34, Usp35, Usp36, Usp37,
Usp38, Usp39, Usp4, Usp40, Usp42, Usp43, Usp44, Usp45, Usp46, Usp47, Usp48, Usp49, Usp5, Usp50, Usp51, Usp54, Usp7, Usp8, Usp9x, Usp9y, Uspl1, Vcpip1, Yod1, Zc3h12a, Zranb1

GO term: protein modification by small protein removal
A protein modification process in which one or more covalently attached groups of a small protein, such as ubiquitin or a ubiquitin-like protein, are removed from a target protein.
Identifier: GO:0070646
Parent terms: is a protein modification by small protein conjugation or removal
Child terms with annotated genes: protein deneddylation (11); protein deubiquitination (103); protein desumoylation (12)
